Organism: Homo sapiens
Source: HGNC gene groups

Members (1):
- DOLPP1 (dolichyldiphosphatase 1)

Further genes annotated to more specific terms (44):
SGPP1 MTMR1 PIP4P1 FIG4 PLPP1 INPP4B PTPMT1 BPNT1 PLPP7 LPIN1 MTM1 OCRL PLPP5 PLPP6 INPP1 PLPP4 INPP5J MTMR8 PLPP2 INPP5B LPIN2 INPPL1 MTMR3 PLPP3 SYNJ2
LPIN3 MTMR4 INPP5K MTMR14 INPP5D PTEN MTMR6 IMPA2 MTMR2 PIP4P2 SYNJ1 INPP5E INPP5F SACM1L MINPP1 SGPP2 INPP5A IMPA1 MTMR7

Gene group: Lipid phosphatases
Identifier: HGNC group 1066
Parent terms: subgroup of Phosphatases
Child terms with annotated genes: Lipins (LPIN) (3); Phospholipid phosphatases (PLPP) (7); Sphingosine-1-phosphate phosphatases (SGPP) (2); Phosphoinositide phosphatases (32)
